Compounds and their targets, Probes & Drugs
Organism: Homo sapiens

JFD00064: ANPEP (inhibitor; biochemical pActivity 5.7)
BTB07018: ANPEP (inhibitor; biochemical pActivity 6.0)
PD195411: ANSB (inhibitor; covalent)
PD195590: ANSB (inhibitor; covalent)
ANXA3 degrader 18a5: ANXA3 (biochemical pActivity 6.95)
PROXIBARBAL: AOC1 (activator; drug target)
CHEMBL3110303: AOC3 (biochemical pActivity 6.77; cellular pActivity 7.15)
PRX-167700: AOC3 (biochemical pActivity 6.9)
PD170626: AOC3 (biochemical pActivity 7.3); LOX (biochemical pActivity 5.7); LOXL2 (covalent; biochemical pActivity 5.6; cellular pActivity 5.6)
LJP-1207: AOC3 (biochemical pActivity 8.7); MAOB (biochemical pActivity 4.15); MAOA (biochemical pActivity 5.89)
PD006297: AOC3 (inhibitor)
PXS-4681A: AOC3 (inhibitor; biochemical pActivity 7.98)
PXS-4728A free base: AOC3 (inhibitor; biochemical pActivity 8.3); DAO (biochemical pActivity 5.44); MAOB (biochemical pActivity 5.64)
GSK361065A: AP1G1 (inhibitor; biochemical pActivity 6.05)
PD233419: APAF1 (biochemical pActivity 5.13); POLB (biochemical pActivity 4.0)
MLS000548053: APAF1 (biochemical pActivity 6.1); SMAD3 (biochemical pActivity 4.98); LMP1 (cellular pActivity 5.05)
PD233625: APBA1 (biochemical pActivity 5.3); CACNA1B (biochemical pActivity 5.3); HCRTR1 (cellular pActivity 6.23)
Miridesap: APCS (binding agent, modulator, cross-linking agent; biochemical pActivity 6.05; drug target)
OXIRACETAM: APEX1 (biochemical pActivity 4.4); BLM (biochemical pActivity 4.6)
IOFETAMINE: APEX1 (biochemical pActivity 4.4); PMP22 (biochemical pActivity 4.07)
E-3330: APEX1 (biochemical pActivity 4.83)
APE1-IN-1: APEX1 (biochemical pActivity 5.31)
CRT0044876: APEX1 (biochemical pActivity 5.52; cellular pActivity 5.51)
ML199: APEX1 (biochemical pActivity 5.74)
PD166798: APEX1 (cellular pActivity 4.4)
WAY-296460: APEX1 (cellular pActivity 5.05)
APX-3330: APEX1 (inhibitor; biochemical pActivity 5.0; cellular pActivity 5.0; drug target)
PD133436: APLNR
PD133438: APLNR
PD133441: APLNR
compound 15a: APLNR (agonist; biochemical pActivity 10.03; cellular pActivity 9.7)
compound 21 [PMID: 34855405]: APLNR (agonist; biochemical pActivity 10.22; cellular pActivity 10.18)
BMS-986224: APLNR (agonist; biochemical pActivity 10.52; cellular pActivity 8.26)
ML-233: APLNR (agonist; biochemical pActivity 5.43)
E339-3D6: APLNR (agonist; biochemical pActivity 6.4)
ELA-11 (human): APLNR (agonist; biochemical pActivity 7.2)
compound 35 [PMID: 41114343]: APLNR (agonist; biochemical pActivity 7.26)
compound 40 [PMID: 34982553]: APLNR (agonist; biochemical pActivity 8.24; cellular pActivity 8.27)
Apelin-36: APLNR (agonist; biochemical pActivity 8.4)
apelin-17: APLNR (agonist; biochemical pActivity 8.45; cellular pActivity 9.56)
